# M1 macrophage, Myocardium

Organism: Mus musculus
Source: CellMarker 2.0
Tissue: Myocardium
Condition: normal

Marker genes (2):
- Cd14 (CD14 antigen): experiment (PMID 35132957)
- IL1β: experiment (PMID 35132957)

Cell Ontology: CL:0000863
Papers: Cardiac macrophages regulate isoproterenol-induced Takotsubo-like cardiomyopathy. JCI insight 2022 (PMID 35132957)
